Organism: Homo sapiens
Source: Alliance of Genome Resources disease annotations
Evidence codes: IAGP association of genotype and phenotype

Associated genes (1):
- RNF212 (ring finger protein 212): implicated, IAGP

Disease: spermatogenic failure 62
A spermatogenic failure that is characterized by male infertility due to nonobstructive azoospermia with complete metaphase arrest at the spermatocyte stage that has material basis in homozygous or compound heterozygous mutation in the RNF212 gene on chromosome 4p16.3.
Identifier: DOID:0112351
Synonyms: SPGF62
Parent terms: is a autosomal recessive disease; is a spermatogenic failure; is a azoospermia
